fur-KO
Escherichia coli K-12, iModulonDB, PRECISE 278

Function: Accounts for fur knock-out
Category: Genomic Alterations
Method: independent component analysis of RNA-seq profiles; genes with weights of opposite sign move in opposite directions

Genes (13):
- fur (DNA-binding transcriptional dual regulator Fur): weight -0.459
- ymfL (uncharacterized protein YmfL): weight +0.186
- ymfJ (uncharacterized protein YmfJ): weight +0.163
- icdC (pseudo): weight +0.139
- recN (DNA repair protein RecN): weight +0.138
- sulA (cell division inhibitor SulA): weight +0.130
- aaaE (pseudo): weight +0.120
- yjjZ (DUF1435 domain-containing protein YjjZ): weight +0.099
- xisE (putative excisionase): weight +0.092
- yebG (DNA damage-inducible protein YebG): weight +0.090
- b2681_1: weight +0.085
- mtr (tryptophan:H(+) symporter Mtr): weight -0.084
- ynfM (putative transporter YnfM): weight +0.079
